Set: PMC8438179-DataSheet2.xlsx-WFA Down Neuro-CoV Vs IIH TcM-Unnamed 1
Species: Homo sapiens
Database: Enrichr library Rummagene signatures
Study: PMC8438179
Set type: gene sets mined from supplementary tables of open-access papers
Resource: https://rummagene.com/

Labelled down (120):
- ACAP2 (ArfGAP with coiled-coil, ankyrin repeat and PH domains 2)
- ACBD3 (acyl-CoA binding domain containing 3)
- ACTN4 (actinin alpha 4)
- ADAR (adenosine deaminase RNA specific)
- AMD1 (adenosylmethionine decarboxylase 1)
- AP2B1 (adaptor related protein complex 2 subunit beta 1)
- ARFGEF1 (ARF guanine nucleotide exchange factor 1)
- ARID4B (AT-rich interaction domain 4B)
- ASCC3 (activating signal cointegrator 1 complex subunit 3)
- ATMIN (ATM interactor)
- ATRX (ATRX chromatin remodeler)
- BRD4 (bromodomain containing 4)
- BST2 (bone marrow stromal cell antigen 2)
- BTBD1 (BTB domain containing 1)
- CAB39 (calcium binding protein 39)
- CCDC47 (coiled-coil domain containing 47)
- CDC27 (cell division cycle 27)
- CFH (complement factor H)
- CHPT1 (choline phosphotransferase 1)
- CLCN3 (Cl-/H+ antiporter 3)
- CLINT1 (clathrin interactor 1)
- CLTC (clathrin heavy chain)
- CMPK1 (cytidine/uridine monophosphate kinase 1)
- CYFIP2 (cytoplasmic FMR1 interacting protein 2)
- DCP2 (decapping mRNA 2)
- DDX3Y (DEAD-box helicase 3 Y-linked)
- DIAPH2 (diaphanous related formin 2)
- DMXL1 (Dmx like 1)
- DNAJB1 (DnaJ heat shock protein family (Hsp40) member B1)
- DR1 (down-regulator of transcription 1)
- EIF1AX (eukaryotic translation initiation factor 1A X-linked)
- EIF1AY (eukaryotic translation initiation factor 1A Y-linked)
- EIF3A (eukaryotic translation initiation factor 3 subunit A)
- EIF4G2 (eukaryotic translation initiation factor 4 gamma 2)
- FOXJ3 (forkhead box J3)
- G3BP1 (G3BP stress granule assembly factor 1)
- GADD45B (growth arrest and DNA damage inducible beta)
- GNPTAB (N-acetylglucosamine-1-phosphate transferase subunits alpha and beta)
- GOLGA3 (golgin A3)
- GOLGB1 (golgin B1)
- HDAC1 (histone deacetylase 1)
- HECA (HECA ribonucleoprotein granule regulator)
- IBTK (inhibitor of Bruton tyrosine kinase)
- JUN (Jun proto-oncogene, AP-1 transcription factor subunit)
- KAT6A (lysine acetyltransferase 6A)
- KDM5D (lysine demethylase 5D)
- KRAS (KRas proto-oncogene, GTPase)
- LARP4 (La ribonucleoprotein 4)
- LBR (lamin B receptor)
- LPGAT1 (lysophosphatidylglycerol acyltransferase 1)
- LPIN2 (lipin 2)
- MACF1 (microtubule actin crosslinking factor 1)
- MBNL1 (muscleblind like splicing regulator 1)
- MED13 (mediator complex subunit 13)
- MLEC (malectin)
- MYCBP2 (MYC binding protein 2)
- NAP1L1 (nucleosome assembly protein 1 like 1)
- NBN (nibrin)
- NEK7 (NIMA related kinase 7)
- NFAT5 (nuclear factor of activated T cells 5)
- NPEPPS (aminopeptidase puromycin sensitive)
- NR1D2 (nuclear receptor subfamily 1 group D member 2)
- NSF (N-ethylmaleimide sensitive factor, vesicle fusing ATPase)
- OSBPL8 (oxysterol binding protein like 8)
- PHTF2 (putative homeodomain transcription factor 2)
- PIK3R1 (phosphoinositide-3-kinase regulatory subunit 1)
- PKN2 (protein kinase N2)
- PLCB1 (phospholipase C beta 1)
- PPIP5K2 (diphosphoinositol pentakisphosphate kinase 2)
- PPP1R12A (protein phosphatase 1 regulatory subunit 12A)
- PRKDC (protein kinase, DNA-activated, catalytic subunit)
- PSIP1 (PC4 and SRSF1 interacting protein 1)
- PUM1 (pumilio RNA binding family member 1)
- PUM2 (pumilio RNA binding family member 2)
- RAB11FIP1 (RAB11 family interacting protein 1)
- RAB22A (RAB22A, member RAS oncogene family)
- RANBP2 (RAN binding protein 2)
- RASSF2 (Ras association domain family member 2)
- REEP5 (receptor accessory protein 5)
- RIOK3 (RIO kinase 3)
- SACS (sacsin molecular chaperone)
- SERP1 (stress associated endoplasmic reticulum protein 1)
- SET (SET nuclear proto-oncogene)
- SETD2 (SET domain containing 2, histone lysine methyltransferase)
- SETSIP (SET like protein)
- SFPQ (splicing factor proline and glutamine rich)
- SHOC2 (SHOC2 leucine rich repeat scaffold protein)
- SIAH2 (siah E3 ubiquitin protein ligase 2)
- SLC38A1 (solute carrier family 38 member 1)
- SLC38A2 (solute carrier family 38 member 2)
- SLK (STE20 like kinase)
- SMAD2 (SMAD family member 2)
- SP3 (Sp3 transcription factor)
- SPAG9 (sperm associated antigen 9)
- SRP72 (signal recognition particle 72)
- SUB1 (SUB1 regulator of transcription)
- SUZ12 (SUZ12 polycomb repressive complex 2 subunit)
- TASOR (transcription activation suppressor)
- TASOR2 (transcription activation suppressor family member 2)
- TBC1D5 (TBC1 domain family member 5)
- TBL1X (transducin beta like 1 X-linked)
- TBL1Y (transducin beta like 1 Y-linked)
- TM9SF2 (transmembrane 9 superfamily member 2)
- TMBIM6 (transmembrane BAX inhibitor motif containing 6)
- TMED5 (transmembrane p24 trafficking protein 5)
- TMF1 (TATA element modulatory factor 1)
- TMPO (thymopoietin)
- TOMM20 (translocase of outer mitochondrial membrane 20)
- TOP2B (DNA topoisomerase II beta)
- TWF1 (twinfilin actin binding protein 1)
- U2SURP (U2 snRNP associated SURP domain containing)
- UBR5 (ubiquitin protein ligase E3 component n-recognin 5)
- UFL1 (UFM1 specific ligase 1)
- USP34 (ubiquitin specific peptidase 34)
- USP7 (ubiquitin specific peptidase 7)
- VEZF1 (vascular endothelial zinc finger 1)
- XPO1 (exportin 1)
- YTHDC2 (YTH N6-methyladenosine RNA binding protein C2)
- YY1 (YY1 transcription factor)
- ZNF146 (zinc finger protein 146)
